# keratosis palmoplantaris striata 2

Organism: Rattus norvegicus
Source: Alliance of Genome Resources disease annotations
Evidence codes: IEA electronic annotation

A keratosis palmoplantaris striata that is characterized by linear hyperkeratosis of the palms, which is particularly evident in affected individuals who perform manual labor and that has material basis in heterozygous mutation in the DSP gene on chromosome 6p24.

Associated genes (1):
- Dsp (desmoplakin): implicated via orthology, IEA based on DSP (Hsa)

Identifier: DOID:0081109
Synonyms: Keratoderma, Palmoplantar, Striate Form II; Keratosis Palmoplantaris Striata II; KPPS2; PPKS2; SPPK2; Striate Palmoplantar Keratoderma II
Parent terms: is a autosomal dominant disease; is a keratosis palmoplantaris striata
